retinitis pigmentosa 28
Caenorhabditis elegans, Alliance of Genome Resources disease annotations

A retinitis pigmentosa that has material basis in mutation in the FAM161A gene on chromosome 2p15.

Identifier: DOID:0110365
Synonyms: FAM161A-related condition; FAM161A-RELATED DISORDERS; retinitis pigmentosa type 28; RP28
Parent terms: is a autosomal recessive disease; is a retinitis pigmentosa
Evidence codes: IEA electronic annotation

Associated genes (1):
- famh-161 (Protein fam-161): implicated via orthology, IEA based on FAM161A (Hsa)
